Organism: Homo sapiens
Source: miEAA, NPInter mature

microRNAs (58):
hsa-miR-513a-3p hsa-miR-522-3p hsa-miR-1267 hsa-miR-640 hsa-miR-3143 hsa-miR-542-3p hsa-miR-1289 hsa-miR-33a-3p hsa-miR-15a-3p hsa-miR-143-3p hsa-miR-1294 hsa-miR-365a-3p hsa-miR-599 hsa-miR-888-3p hsa-miR-431-3p hsa-miR-586 hsa-miR-15b-3p hsa-miR-548o-3p hsa-miR-4465 hsa-miR-1256 hsa-miR-26b-3p hsa-miR-16-1-3p hsa-miR-922 hsa-miR-655-3p hsa-miR-761
hsa-miR-367-3p hsa-miR-4282 hsa-miR-552-3p hsa-miR-33b-3p hsa-miR-506-3p hsa-miR-369-3p hsa-miR-517b-3p hsa-miR-568 hsa-miR-583 hsa-miR-124-3p hsa-miR-548p hsa-miR-2113 hsa-miR-3119 hsa-miR-3188 hsa-miR-195-3p hsa-miR-548c-3p hsa-miR-497-3p hsa-miR-449c-3p hsa-miR-224-3p hsa-miR-302a-3p hsa-miR-629-3p hsa-miR-548x-3p hsa-miR-26a-2-3p hsa-miR-494-3p hsa-miR-6838-5p
hsa-miR-3163 hsa-miR-1297 hsa-miR-548d-3p hsa-miR-424-3p hsa-miR-553 hsa-miR-2116-3p hsa-miR-1323 hsa-miR-214-3p

microRNA set: PIM1
